Set: Ectopic ossification familial type
Species: Homo sapiens
Database: Enrichr library Rare Diseases AutoRIF ARCHS4 Predictions
Set type: genes associated with a disease
Resource: https://amp.pharm.mssm.edu/geneshot/

Genes (200):
MRC2, TIMP2, PLCG1, MTCL2, GNB2, ERF, ADAM33, NOMO1, TNS3, PHF2, CTDSP2, CLCN7, FLNA, CUEDC1, ARHGEF11, ARHGAP35, INTS1, KDM5C, SCAF1, SLC39A7, TGOLN2, CSPG4, MBTPS1, MYO1C, PRPF8,
PKD1P1, ACIN1, ECE1, AKT1, SKI, APH1A, NACC2, TMEM63B, RAI1, NBL1, ZDHHC5, FKBP10, ATXN2L, TMEM259, MOGS, CIC, MGAT4B, WNK1, PRKACA, MTSS2, SYMPK, GRINA, COL5A1, ZSWIM8, FAM168A,
NFATC4, MEGF8, SLC9A1, PRRC2A, CENPB, MXRA8, BTBD2, DAB2IP, ATRN, RRBP1, MXRA5, FKBP9, NCOR2, LRP10, MINK1, GAS6, DAG1, CAPNS1, SH3PXD2A, INPPL1, SGSM2, LAMC1, NOTCH2, EMILIN1, HNRNPUL2,
PPP1R9B, MLLT1, GAK, BAG6, PRR12, TTYH3, EPB41L3, NUMA1, PIP5K1C, ATP1A1, TBC1D9B, COL6A2, SLC4A2, SRRM2, BLTP2, GANAB, SBF1, PLEKHM2, MMP14, ATXN7L3, KIRREL1, MMP2, CDC42EP1, WDR81, TRIO,
SELENON, SEC61A1, SPTAN1, ABL1, NFIX, TBC1D2B, LRP1, CD248, PPP1R12C, DVL3, PLXNA1, ATP2B4, LAMB1, VASN, AP3D1, LAMB2, NCKAP5L, TAOK2, CHPF2, RUSF1, ZCCHC24, MYO9B, PCOLCE, TNRC18, GAA,
ZC3H7B, ATN1, ATP8B2, RP11-958N24.1, SDF4, SIN3B, GNB1, FBRS, ACTN4, PTK7, CHD3, ARHGEF17, SEPTIN9, WDTC1, NUCB1, CLPTM1, ARHGEF2, TFE3, PTPN23, SEC16A, COL16A1, INF2, CNOT12, PHC2, GPR107,
RAB5B, SCARF2, NDST1, SLC12A4, PLOD3, LTBP3, TMEM127, EFEMP2, CD81, PDGFRB, SRCAP, MPRIP, FAM168B, DDX17, TMEM184B, CYTH3, BCL9L, LAMP1, ADGRA2, SH3BP5L, ANKRD52, SUPT6H, MYH9, ANAPC2, SREBF2,
ISY1-RAB43, TNPO2, PCNX3, SCRIB, MYO1D, UPF1, TLN1, LZTS2, ADCY6, TRAM2, HDLBP, NID1, EXOC7, GBF1, ADD1, RAB11FIP5, NIBAN2, HNRNPUL1, DNM2, PRRC2B, PRKCSH, PLXNB2, CDC42BPB, ZNF865, NFE2L1
